# dihydroxy-acid dehydratase activity

Organism: Candidozyma auris
Source: Gene Ontology annotations
Aspect: molecular function
Evidence codes: IEA electronic annotation

Catalysis of the reaction: (2R)-2,3-dihydroxy-3-methylbutanoate = 3-methyl-2-oxobutanoate + H2O.

Genes annotated directly (1):
- CJI97_000020: enables, IEA

Identifier: GO:0004160
Parent terms: is a hydro-lyase activity
